Organism: Homo sapiens
Source: Enrichr library ARCHS4 TFs Coexp
Set type: genes whose expression correlates most with the named gene across public RNA-seq samples
Resource: http://amp.pharm.mssm.edu/archs4

Genes (299):
ADCY10, WTIP, PDHB, ARHGAP28, DSCAM, DNAJC15, SLC2A3, GRPR, HTRA4, EIF1AX, ADAM32, RNF125, CTC-260E6.9, RPS5P2, ARL4D, PHACTR2, ZNF77, HSPD1P11, RGS8, KCNV1, RP11-255H23.5, TBL1XR1, LEFTY2, FAM184A, INTU,
CBR4, ACOT9, RP11-74M13.4, RP11-749H20.3, TUBG2, FSHR, ASB4, RP11-15H20.8, LMNTD1, ZNF814, CALCR, ARSLP1, ST6GALNAC4P1, PDHA1, RP11-113C12.4, CCDC90B, PGM3, SULT1C5P, STRN3, ANKRD18DP, POU5F2, MRPL22, LRIG3, RP11-119D9.4, CDK7,
RP11-455G16.1, RP11-305O4.2, UBA3, ZNF121, PRDM7, OSTCP8, SLC5A9, PRDM5, ZNF813, RP11-278J20.2, ZNF331, RP11-156P1.2, BAG4, KCNK12, SPIN3, HOOK3, CCDC144NL, BNIP3P17, EPS15P1, TMC3, AP002962.1, RP11-303G3.6, NMNAT1P3, ARHGAP40, DCPH1,
RPSAP16, SERHL2, CTD-2262B20.1, ZDHHC15, RP11-536C10.3, RP11-533K9.3, OCLN, CLDN19, MORF4L1, PLSCR2, ASB3, REDIC1, ZIC2, DUXAP8, CTC-260E6.12, RARS2, RP11-122L4.2, DAAM1, AC005154.8, ATP6V1G1P7, CALM2, CCDC141, OLA1P3, SALL4, GATA6,
MARK2P4, NUDT4, CFAP69, AC006116.13, RGPD5, IWS1, FGD6, IDH1, HTN1, PRDX1, BMP2, FAM20A, ZNF286A, RBBP4, S100PBP, LINC02898, TUBE1, CCDC127, PAQR5, SIKE1, CDCA4P4, ARSL, CRIPTO, PUS7L, LSM12,
SUCLA2P3, RNF152, SKA1, SMAD2, SPATA6L, ZNF732, LAPTM4B, AMHR2, RP11-168P6.2, ABCA1, AC007875.2, TACR2, NHS, CCKBR, CTD-2666L21.1, RAB17, SLC35A3, MAGEB17, RP11-491H9.3, AQP7P1, GATA4, ZNF90, DPH6, ITPRID1, MTAP,
CD99, CTD-2311M21.2, PLAC8L1, HSPD1P1, RP11-240B13.2, PLRG1, EIF4E, AQR, OR11A1, SBNO1, PTGR1, HEATR4, HACD3, ZNF528, NAE1, CCL26, OVCH2, MIXL1, LEFTY1, DCAF13P1, P3H2, NODAL, C13orf42, EIF2S3, KIT,
ATP5F1AP10, OTX2, ATL2, CFAP92, NXNL2, RGS9, OSTC, PRDX3P4, RP11-758I14.3, ALG11, SPATA31F3, CECR7, INO80D, SHISA2, RP11-307A17.2, ZNF426, OCLM, MGST2, CA5B, GLIPR1L2, MCC, CCDC81, HNRNPA1P29, TMEM92, POTEC,
BET1, TCAF2, SNRPCP9, RP11-1396O13.2, YPEL2, AL023806.1, ARF1P2, ENPP7P8, DACT2, DELEC1, RP11-722G7.1, HNRNPA1L2, RHOBTB3, TMEM41B, ZNF737, ST8SIA4, CA5BP1, ZNF37A, PSMA6P2, CPZ, ACOX3, ZPBP2, TPTEP1, NCR1, ATP8B5P,
DENND2C, SSX4B, ZNF826P, BLOC1S5, CRYZP1, SLC5A4, ST13P13, SSX4, CCDC144A, LHFPL5, ZNF670-ZNF695, TMEM177, C6orf62, AKR1B15, WDR72, CCNYL1, GADL1, BRD3, TPH2, RARB, RPL7L1P10, ERBB4, FZD5, BRS3, SERINC5,
LIMD1, ROR2, SPMIP5, TEX35, THUMPD1, CTC-463N11.1, SAR1A, CYP46A1, RP11-453N18.1, CTSV, CCNG1, RP11-90D4.4, ZNF761, CYP26A1, B4GALT4, RP11-268I9.1, TMEM14B, PSMB5, ZNF471, EFCAB3, STC1, UBE2CP2, ATXN3, ARHGAP42, KCNE2,
CER1, SPATA7, SLC22A25, PPFIBP2, FOXH1, ZNF93, FBXO15, NPAP1, ZNF730, RP11-723O4.3, PRDX4, CCDC122, MANEA, GSC, TRAPPC3L, CCDC169, RAP2B, LLNLR-285B5.1, MCF2L2, RP13-726E6.2, PCBP3, GXYLT1P4, SNHG33, DYNAP

Gene set: ZNF571 human tf ARCHS4 coexpression
